Thin Endometrium MP:0008258
Mus musculus, Enrichr library MGI Mammalian Phenotype Level 4 2024

Set type: genes associated with a phenotype
Resource: http://www.informatics.jax.org/

Genes (10):
- Lhcgr (luteinizing hormone/choriogonadotropin receptor)
- Ash1l (ASH1 like histone lysine methyltransferase)
- Hoxa11 (homeobox A11)
- Npc1 (NPC intracellular cholesterol transporter 1)
- Cyp19a1 (cytochrome P450, family 19, subfamily a, polypeptide 1)
- Aqp4 (aquaporin 4)
- Npr2 (natriuretic peptide receptor 2)
- Igf2r (insulin-like growth factor 2 receptor)
- Bmpr1b (bone morphogenetic protein receptor, type 1B)
- CGB1
